Organism: Homo sapiens
Source: Harmonizome dataset Allen Brain Atlas Adult Human Brain Tissue Gene Expression Profiles
Set type: tissue
Association: gene-tissue associations by differential expression of gene across tissues
Measurement: gene expression by microarray

High expression (444):
CCIN, IQCF3, COA7, SLC6A20, PSCA, CRYGN, M1AP, PYDC2, CYP21A2, A4GALT, POLR3A, LSP1, RCVRN, TWIST1, GID4, LOC100130811, DUSP5P1, MOCS3, TCF23, FOXD4L3, SPATC1L, TNFRSF11A, MSL3B, BMS1P12, ZNF425,
FLJ20712, ZC3H12B, RFPL3S, NPM3, RMI2, GRHL1, HMGA1, DNAJC28, DDX20, PID1, YWHAH-AS1, VWA2, ARFGAP1, CMBL, CEP57L1, SPRED1, DOK2, AUNIP, PHOSPHO1, PCDHB12, CDRT15P3, C3orf52, PHLPP2, LOC100131826, PIP4K2B,
CCN4, LOC100132304, C1R, RAB27B, ALDH1A2, PCDH1, VPS37C, ZNF41, HBZ, MYRIP, NNT, LANCL2, PFN3, SLC22A10, XPO7, RAB3GAP1, NRXN1, DEMA1, MYO9A, SHANK2, FAM27E5, FLJ32790, GRIK3, SIRPG, ALOX12P2,
LRP1B, TYW2, FRG1BP, COL10A1, CNTN1, GGA3, AQP9, DCDC2, SDHAF4, MGC2889, SMAD3, RPTOR, LYPD8, KIRREL3, SPINK2, TMED6, AREG, GYPE, ARNT2, TCF20, SAP130, ZRANB3, UPP2, BBS12, ZNF436,
TNNI2, GNAZ, TPM3, EXD1, ARMCX2, SYN2, KIAA0513, ARHGAP33, GOT1L1, NUTM2E, NUMBL, C9orf40, ZNF780B, COA8, USP17L8, RC3H2, LINC00923, PPP1R9B, UBAP2L, MRPL49, OVOL3, LMBRD2, EPB41L4B, SPTBN1, NCAM2,
RNF11, BTBD1, CSNK2A1, CHRNA9, ARG1, TMEM8B, ZNF23, CDC6, APC, RNASEH1, CDH10, CYP1A1, OXCT1, TLN2, TNR, ASTN1, FAM151B, ARRB1, WASL, BRD4, PAK1, LOC399815, GRIN3A, PNMA2, SYN1,
PLPPR5, AP3M2, BASP1, APOA5, BCL2L2, MOCS2, MARCHF5, CTNNA2, SNAI3-AS1, TPRXL, P2RX5, FERRY3, UTS2B, BTBD9, NKD2, PPP4R2, GGN, WDR82, MET, GRM5, GMFB, GGCT, OTUB2, COQ7, ZNF575,
HMCN2, CDC42BPB, LOC100128979, NOVA2, PHF14, GLT1D1, CCDC137, MTMR12, ASCL2, LIPH, B3GNT4, SLC13A4, USP46, OPRD1, TMEM233, PNMA8A, PPM1K, THY1, SAPCD2, ADNP2, MYO16, MAPK1, SYNGAP1, RBSN, RAB3D,
COASY, PKP3, YAF2, ARL9, NPTN, ATP9A, TRNT1, CYP1B1, LRRK2, HS2ST1, CLIP3, WNT8A, ZNF883, LOC200726, NHLRC1, TACC2, PF4, MARK4, YWHAE, ACVR1B, NPPA, UBE2W, ETV4, PPP3CB, CEP170B,
CARM1, EEIG2, TAF8, PCNX1, DENND1A, TSFM, TAF7L, YWHAB, PPFIA2, NLGN2, ALOX15, ANGPTL1, BCAP29, GYPB, GRM8, HIC2, TFRC, HRH1, SEPTIN3, AGAP2, MARCHF4, FEM1B, MNMIP1, CLASP2, ANAPC1,
LARS2, ERLEC1P1, CDK5R1, AKNA, TMEM170B, MAN1A1, BFSP1, JAZF1, MNT, KIFBP, RNF145, KRT8P45, VPS37B, APBA1, TBC1D24, PRR7, CYB5R5, XYLT1, BMAL2, CALM3, KIAA1671, SYT7, MGAT5B, CYS1, R3HDM2,
TMIE, CCL28, GATC, ACACA, ZMIZ1, DGKA, BTC, GNAQ, BSN, CSPG5, SIRPA, TSPOAP1, PRCC, CCL4, NPY1R, TTC9B, GPR160, RAPGEF4, NAPB, TPPP, TRAPPC6B, LOC100129291, PCDHAC2, NEK2, ARHGEF28,
KPNA3, AKAP10, GDAP1, MIR663AHG, ERICH3, KCNJ15, MEIOB, ISY1, PAK6, TRABD2A, NYAP1, NLGN4Y, LINGO2, SBF1P1, KNCN, YLPM1, C1orf52, ZNRF1, IL36R, AKAP11, SOBP, DNAJC11, COG1, RIMS4, GNB1,
SFXN5, FBXO41, MRAS, HDGFL3, NUCB1, HDIP1, WDR17, CYB5B, YY1P2, SCN3B, C1QTNF9B, GAS2L3, RAP1GAP2, KLF8, GRIN2B, SAP30BP, CAPSL, FBXO11, SLC8A3, ACVR2A, DLG4, RIPOR2, RILPL2, TSKU, WDR47,
ANKRD30B, CLDN18, AP1S1, PGA3, COBL, CENPW, CCN3, REXO4, HPD, CEP83, ZNF829, FLRT1, ATF7IP2, NCAM1-AS1, GSK3A, WNK4, DGCR2, NMT1, EFNB2, TRUB1, GAST, PBX2, SPMIP2, NELL1, LYRM9,
BAHD1, FTCD, CSRNP2, CHRNG, LRCOL1, RUBCN, LRRTM2, INKA2, OSTN, NAP1L6P, IPO5, ZNF717, HGSNAT, LY86-AS1, DRP2, PUM3, PSG3, LINC00239, POFUT1, KCNG2, CYP2F1, CLSPN, STX1B, LCN1, SATL1,
PMS2P4, B4GALNT3, IQCJ, CNOT12, ERC2-IT1, PCDHB14, KCNH7, ZNF736, MRPS10, C7orf57, YWHAH, DHX33, FAM30A, CFHR4, AP2B1, C1D, LOC494141, DKFZp434L192, METTL2A, GRIA1, ZNF84, CACNA1E, ARL15, UBQLNL, TBC1D26,
TMED9, EXOC6, LARGE2, CHD3, SRRD, GLT8D2, NOS1AP, HBQ1, SLC25A52, GNPTAB, DES, PCDHGC5, MRPL44, IL36B, CCL1, ATP6V1C1, SHANK1, CT47B1, XTBD1

Low expression (864):
ZAR1, SCAMP2, SNHG7, PGPEP1, DIABLO, ZNF20, TCEANC, RGL2, RPS27L, HYAL2, PARN, PLOD1, KRTAP10-1, RCL1, TPRA1, TMEM214, TMEM79, FRA10AC1, UTP15, IL10RB, LOC100130357, PKN1, RBPMS, NCKAP1L, HRH3,
LOC646999, KRTAP10-2, CD151, TMEM88, ITPR3, TTC17, TMBIM4, PTDSS2, MFSD2A, SYVN1, IST1, METTL17, SCRN2, NUBP2, LTBR, AQP6, NBEAL2, C1QTNF1, ITGB3BP, HASPIN, SPG21, CRIPTO3, OR5B17, CFAP97, PSMB8,
MSTO1, SOAT1, SHARPIN, MYL12A, ZBED3, HLA-DOB, HHIP-AS1, TRIP10, TIE1, CCDC15, ARRDC1-AS1, PARVG, DICER1, PEPD, PDCD4, LRATD2, CYTL1, BUD23, AMDHD1, COMT, ZSCAN25, LMF2, ZNF678, NAT9, TBC1D3P5,
RHOT2, LOC338620, HBEGF, ASB12, TSPAN9, SCML1, GATAD2A, TMEM220, ESM1, HMBS, IRF2BP2, GGT2P, WASF2, CENPQ, CD14, ZBTB1, EQTN, FAM209A, NFYC-AS1, NES, ARL13B, HERC2P4, QARS, TEKT4P2, LRRC10,
UGT2B17, LIPT2, WDR91, TTC32, PARP12, CD2AP, C11orf52, ABHD12, IFNAR2, GALK1, SERHL, SDF4, IPO4, NUDT5, CDC25A, LRRN4CL, TAP1, LMAN2, PPP1R10, TREM2, TLN1, TRIM62, KRTAP4-2, SMARCD2, ZCCHC4,
SLC43A3, THEM6, MRPS2, PRX, USP53, OR4A47, MRC2, ATRAID, KRTAP5-4, PRIM2, HMCN1, FADD, CYP2D7, PARD6G, PSMA2, TNMD, HOMER3, CDK2AP1, HESX1, SERPINB6, POLR1F, XIRP1, EEF1A1P24, SLC4A2, ST7-AS1,
TMEM87A, YIPF6, EPPK1, PABIR1, TMEM218, CRYL1, SON, GIMAP5, OR8B12, GGT5, NUP160, OR7E91P, GADD45B, MC1R, PLEK, OR2T1, LMNA, MIRLET7BHG, MVB12A, LINC00029, H3C13, RBCK1, ADAMDEC1, SLC2A11, SART3,
SLC25A39, SIRAL2, SLC38A10, CTDSP1, ZNF76, ESRRB, LSM14A, UBE2J2, SLFN12, GORASP1, ASPSCR1, THADA, ACTL6A, C14orf93, RABGGTA, ZFPL1, TMEM31, LINC01114, CD82, COXFA4L2, G6PC1, ZC3H10, DUT, HPX, SHKBP1,
SLC16A4, ZNF473, TNS2, ZNF3, LRR1, FRAT1, FAM114A2, NOP53, PCDHGA5, POGLUT1, ECI1, RAB27A, GP1BA, SLC6A19, NFS1, ORM1, ABT1, PIGA, TMC7, SWT1, LOC643085, HAUS4, PDCL, CCNJ, CHD4,
GPR108, TTC4, IP6K3, PLEKHG4, XPNPEP3, C8orf74, ABCD4, NAP1L4, IER3IP1, BAG5, TTC7A, LOC646670, AK2, DUS1L, ZNF561, PLBD1, DDIT3, TAGAP, EML3, PIGM, BCL10, DOHH, CPQ, ALG2, RNF114,
TMEM222, CCL5, DPM2, LCA5, OR52R1, RND2, ACTMAP, ALKBH2, FAM3B, TGIF2LY, TMED4, ZNFX1, SNRNP48, DNAJC22, ASMTL, NSUN4, ZNF282, PIM3, FAM43A, SYPL1, PACSIN3, ZNF705A, NT5C, SLC7A1, ZNF24,
PNRC1, ZNF319, KHNYN, SSR4P1, LOC100129104, RXFP4, SRSF6, PLAT, LYPLA2, FUNDC2, NSMCE1, MS4A7, SNORD14E, MIR3667HG, CD19, RBKS, ZNF234, RFNG, DNM2, SPINT3, XIRP2, SGF29, MYO1H, RPL23AP82, OR5K3,
ADORA3, GLYAT, ATP7A, IFIT5, RCC1L, SRSF3, MSL2, PLP2, SLC25A13, PLA2G4E, SPRR2C, NAA16, CASP2, ASB8, COPE, SLC25A1, CRHR2, HLA-DQA2, LPAR2, TGFB1I1, NUAK2, PCDHGB3, ONECUT2, SLC44A3, LOC647030,
TMCC2, CSDC2, PXDC1, PRDX3, FAM209B, PANX3, TP53TG3, MAPKAPK2, PURA, TTC31, CWF19L2, POMT2, TRAF4, PHF1, CCDC142, SCAMP4, FANCE, LINC00467, RBM3, HLA-B, CDK5RAP3, RPL19, HPS1, HTR6, CTNS,
ATF7, CYB561A3, WASHC4, SEPHS1, BRAT1, ST18, SCTR, BAZ2A, SMC5, UBA7, TPRKB, CLN5, NUMA1, ERCC4, LOC440311, TBL3, LOC441204, CLIC1, IL15RA, VEZF1, CDK2AP2, MBOAT1, ATP2A3, CHRNA5, WBP1L,
NFE2L3, SLC25A35, MIR17HG, NUP37, CFL2, TFG, PYCR2, AKR1B1, TMEM60, ACSS2, CNBP, COXFA4L3, OGFR, POLA1, SNAPC2, GALNT8, CPT1B, B4GALT7, TMEM204, SUPT6H, TBC1D2, NBPF1, LSM8, RELT, ARID2,
GALT, CARD6, SNX33, YBEY, MRRF, TNFRSF10C, TMEM179B, SEC14L4, DND1P1, SLC15A4, OSBPL2, PTH1R, NFKBIZ, RIPK3, TEX9, LOC731157, ERG28, ADGRD1, MLYCD, ASMT, RPS16, SLC25A17, PCDHA8, SELENOS, MTHFD2,
TMEM184C, NAA60, GCFC2, PACSIN2, BCS1L, OR2C1, ATP10B, OR1D2, CDK4, TIPE2, ZNF414, ROR1, P3H4, GTF2A2, GABARAP, MCM5, DCAF8L2, ZNF649, TRMO, PSTPIP1, RCCD1, CCDC9B, PADI4, EVA1C, CRAT,
EPM2AIP1, MEIS3P1, TCL1A, HLA-DMA, PRM1, SLC35H1, FOXF1, NLRP2, XBP1, OIP5, STN1, SDHAF2, OR6N2, BET1, BLOC1S5, CLEC7A, FAM3A, SLC22A1, ESCO1, ITGB2, SPNS3, ARSA, PRSS56, HPX-2, WRAP73,
NFKBIA, INPP5K, PEBP4, PLOD3, NADSYN1, LINC02381, TMEM209, TCN2, ATAD2B, CLDN5, SNHG17, ARMCX6, SFXN4, USP40, HLA-C, LOC401357, FCRL6, LILRB2, OOEP, SERPINB9, CEP135, ACAA1, ECI2, MAP3K6, SNHG5,
ABHD14B, MRAP, OXA1L, PRMT1, NME6, CTSD, GGA1, H3-3B, TCIRG1, RGS1, OAS2, FMO2, CAPN8, RNH1, ARHGEF19, HLA-DRB4, RDH5, NUBP1, CASC3, ARAF, ANXA5, DCAF13P3, PRCP, AAAS, MARVELD2,
METAP2, DENND5A, ITGB5, OR8U9, EIF4G2, PSMB11, BCL2L15, IGSF6, SLCO4A1, UHRF1, PPP1R14B, LOC401131, RPLP0, TTC38, TMEM128, ZBED1, GNPTG, CYP4F12, NR1H2, TMEM80, TANC1, RADIL, PNPLA2, CT55, S100B,
MAP7D3, IFNA1, TMEM101, SDS, ANAPC10, ALX3, HRCT1, DARS2, SLED1, HPS4, SEL1L, CLDN7, PAPPA, F10, CYSLTR2, TAS2R9, EXOSC7, TDH, LITAF, STXBP3, ELOVL1, RRAD, STK38, RBM42, YTHDC1,
PSMD6, BTF3, CHD1L, EBI3, IL16, SRA1, RBM38, TSC22D4, ADGRE5, ADORA2A, GDF6, P2RY8, ALDOC, MAP3K1, LSM5, RPS6, SLC39A13, SUOX, PPAN-P2RY11, TRIM47, SLC2A1, KIR3DL1, NHLRC2, KCNE1, DHODH,
PAGR1, HOGA1, ZNF22, HSPA1B, CIAO2A, OR2B2, IHH, NHERF2, TMEM217, OSGEPL1, MLH3, CHST3, LINC02076, PPP1R3B, DHRS4L2, UTP11, SPAG4, ST6GALNAC1, TRPT1, CCL15, RNASE13, PLD5, MRPL11, FCHSD1, DYNLT5,
ARHGAP27P1, TNFRSF19, MRPL40, HLA-DQA1, RNASE4, POT1, DEFB123, EEF1D, GBE1, REPIN1, PI15, RBM23, BTF3P11, TRAF2, DEFB4A, PREB, PYROXD1, DHDDS, SMTN, MYH7B, ZC3H12C, ANKRD13A, IKZF1, TMEM41A, KRTAP4-3,
ZNF630, RNPEPL1, SLC22A17, PDPN, DACT2, CPNE2, AQP8, FBXL6, FCGR3A, CAVIN1, GSTT1, ALDH1A3, RPL10, SIGLEC14, PRKX, IFI6, ELF4, PDE6D, TELO2, DCLRE1C, MSRB2, MCAM, ZNF160, WASHC5, ILK,
BMP8A, MOGAT2, RIPK4, CNTROB, CRADD, KLHL29, RASL12, SRPRB, SLC3A2, TSGA10IP, FBXW4, COTL1, MMP15, CPSF3, ATG9B, TMPRSS11E, PRIMPOL, TCF15, STK10, PLEKHF1, CARINH, SYNGR2, DUS3L, PSG11, METTL3,
GHDC, RPL13, USP19, SERPINA1, LAMTOR1, ARFGAP2, MYRFL, MEPCE, UBE2L6, CLN3, BTN3A3, H1-6, NRM, CA3, SENP6, OSBPL11, ITGB4, ASCC2, EXOC2, PRMT9, SENP1, C2orf76, GFOD3P, FPGS, TRPM4,
HLA-DPB1, ZSCAN20, LOC554207, C6orf47, MED11, USP54, MMP25, POMGNT1, DNAJC4, SPAG8, TIMELESS, NAGA, PSMC3IP, FAIM, OGFOD3, UGT2B15, TBCB, ATP6V0E2, NAGS, AKR7A3, KLLN, COX17, MSRB1, TYMS, KCNK17,
IL6, FUT8, PLPP1, TMEM39A, NBR1, SGPL1, PATZ1, ZNF496, SHMT1, AS3MT, CFC1, CUEDC1, DPP7, WDR89, HLA-DRB5, PARP9, FAM114A1, RIMOC1, LOC440181, RAF1, TLE6, PRR4, SELENOK, GRHPR, NCOA3,
GUCA2B, STC2, ADSS1, LOC284825, PAQR5, TPCN1, RBP1, MGST2, STKLD1, MON2, GLI4, ADCY4, GCN1, RACK1, LSM2, NSUN5P2, PTPN12, GNRH1, SEC11A, CDIPTOSP, RGS16, LOC643441, LRG1, L3MBTL2, GSTA3,
METTL25B, JPT2, COLQ, PPFIA1, HMGB4, OR51S1, AIP, SINHCAF, TOR3A, FBXO7, INSIG1, VPS72, ZNF407-AS1, RPL11, ZNF792, CICP22, OAS3, KIF2C, SGCE, PRPSAP1, RTL4, TMUB1, SBDS, PAFAH2, DBNDD2,
ZNF669, LYL1, PTCD3, LOC728533, KIAA1755, TIPARP, GABRR1, VCAN, PPP1CC, UBE2F, PCNA, FLYWCH1, CUBN, DIP2B, ZIC1, CIRBP, TMEM129, TM4SF1, URB1, CNPPD1, FAM221A, FLVCR1-DT, LMNB2, UNC119, RBM4B,
NFU1, AP3B1, DEFB128, FKBP7, SWI5, FAM13A-AS1, IL37, GINS3, SNAPIN, SLC75A1, SUSD3, KCNJ5, LOC254028, FCAMR

Gene set: fusiform gyrus, right, lateral bank of gyrus
